PC(18:3(9Z,12Z,15Z)/22:2(13Z,16Z))
Homo sapiens, Harmonizome dataset HMDB Metabolites of Enzymes

Link: http://www.hmdb.ca/metabolites/HMDB08218
Set type: metabolite
Association: protein-metabolite associations by manual literature curation
Measurement: association by literature curation

Genes (77):
LPCAT2 ABCB4 PEBP1 BDH1 PLSCR5 CLC PLSCR3 PLA2G1B LRAT PLD6 ATP8A1 PLSCR2 PEMT PLA2G10 PLA2G4B LYPLA1 ATP8B1 PLA2G6 LYPLA2 ATP11A CHKA PLA2G2C CHPT1 PLA2G2E PCYT1B
PLA2G4D ATP10B PLA2G15 PCYT1A ATP8B2 PLSCR4 ATP11B SCGB1A1 ATP10D PLA2G5 PLD4 LPCAT1 PLA2G2F ATP8B4 ATP9A PEBP4 PLD1 PLA2G12A ATP10A LCAT PLA2G3 PLB1 PLCD3 PLA2G4E PLA2G4A
PITPNM2 PITPNM1 ARFGAP1 ATP8B3 PITPNA SGMS1 ATP8A2 PLD3 PLTP LPCAT3 MOGAT2 PCTP PNPLA6 ATP11C PLD2 PTDSS1 PLA2G2D PLA2G12B PLA2G4C PLA2G2A CEPT1 PLSCR1 PITPNM3 PITPNB SGMS2
PLA2G4F APOA5
